Organism: Homo sapiens
Source: miEAA, NPInter precursor

microRNAs (1):
hsa-mir-222

microRNA set: NONHSAG044781
